TLE family (TLE)
Homo sapiens, HGNC gene groups

References: PMID:17624551.

Identifier: HGNC group 1680

Members (7):
TLE1 TLE2 TLE3 TLE4 TLE5 TLE6 TLE7
